Phenotype: resistance to chemicals: decreased (pyrrolidine dithiocarbamate)
Species: Saccharomyces cerevisiae S288C
Database: Saccharomyces Genome Database phenotype annotations
Parent terms: is a resistance to chemicals: decreased

Genes whose perturbation gives this phenotype (135):
- ABF2 (DNA-binding protein ABF2): null, systematic mutation set PMID:20695822
- AFT1 (DNA-binding transcription factor AFT1): null, classical genetics, sensitivity is rescued by addition of 2 mM FeCl2 or 1 mM CuSO4 PMID:20695822; null, systematic mutation set PMID:20695822
- AKR1 (palmitoyltransferase AKR1): null, systematic mutation set PMID:20695822
- ARC18 (Arc18p): null, systematic mutation set PMID:20695822
- ATE1 (arginyltransferase): null, systematic mutation set PMID:20695822
- ATP12 (ATP synthase complex assembly protein ATP12): null, systematic mutation set PMID:20695822
- ATP25 (Atp25p): null, systematic mutation set PMID:20695822
- BCK1 (mitogen-activated protein kinase kinase kinase BCK1): null, systematic mutation set PMID:20695822
- BDF1 (chromatin-binding protein BDF1): null, systematic mutation set PMID:20695822
- BEM2 (GTPase-activating protein BEM2): null, systematic mutation set PMID:20695822
- BEM4 (Bem4p): null, systematic mutation set PMID:20695822
- BOL2 (Bol2p): null, systematic mutation set PMID:20695822
- BUD32 (serine/threonine protein kinase BUD32): null, systematic mutation set PMID:20695822
- CDC40 (Cdc40p): null, systematic mutation set PMID:20695822
- CTK3 (Ctk3p): null, systematic mutation set PMID:20695822
- DBF2 (serine/threonine-protein kinase DBF2): null, systematic mutation set PMID:20695822
- DHH1 (DExD/H-box ATP-dependent RNA helicase DHH1): null, systematic mutation set PMID:20695822
- DID4 (ESCRT-III subunit protein DID4): null, systematic mutation set PMID:20695822
- DOA4 (ubiquitin-specific protease DOA4): null, systematic mutation set PMID:20695822
- DUF1 (Duf1p): null, systematic mutation set PMID:20695822
- EOS1 (Eos1p): null, systematic mutation set PMID:20695822
- ERG3 (C-5 sterol desaturase): null, systematic mutation set PMID:20695822
- FET4 (Fet4p): null, systematic mutation set PMID:20695822
- FZO1 (mitofusin): null, systematic mutation set PMID:20695822
- GCN5 (histone acetyltransferase GCN5): null, systematic mutation set PMID:20695822
- GCS1 (GTPase-activating protein GCS1): null, systematic mutation set PMID:20695822
- GEP3 (Gep3p): null, systematic mutation set PMID:20695822
- GIN4 (protein kinase GIN4): null, systematic mutation set PMID:20695822
- GLD1 (Gld1p): null, systematic mutation set PMID:20695822
- GPH1 (glycogen phosphorylase): null, systematic mutation set PMID:20695822
- GRX3 (monothiol glutaredoxin GRX3): null, systematic mutation set PMID:20695822
- HER2 (glutamyl-tRNA(Gln) amidotransferase subunit HER2): null, systematic mutation set PMID:20695822
- HOF1 (formin-binding protein HOF1): null, systematic mutation set PMID:20695822
- HPR1 (Hpr1p): null, systematic mutation set PMID:20695822
- HSP12 (lipid-binding protein HSP12): null, systematic mutation set PMID:20695822
- IBA57 (Iba57p): null, systematic mutation set PMID:20695822
- IRC21 (Irc21p): null, systematic mutation set PMID:20695822
- KRE28 (Kre28p): null, systematic mutation set PMID:20695822
- LCB5 (sphinganine kinase LCB5): null, systematic mutation set PMID:20695822
- MNN10 (alpha-1,6-mannosyltransferase): null, systematic mutation set PMID:20695822
- MON1 (guanine nucleotide exchange factor MON1): null, systematic mutation set PMID:20695822
- MRP20 (mitochondrial 54S ribosomal protein uL23m MRP20): null, systematic mutation set PMID:20695822
- MRPL20 (mitochondrial 54S ribosomal protein mL58 MRPL20): null, systematic mutation set PMID:20695822
- MRPL25 (mitochondrial 54S ribosomal protein mL59 MRPL25): null, systematic mutation set PMID:20695822
- MRPL32 (mitochondrial 54S ribosomal protein bL32m MRPL32): null, systematic mutation set PMID:20695822
- MRPL33 (mitochondrial 54S ribosomal protein uL30m MRPL33): null, systematic mutation set PMID:20695822
- MRPL36 (mitochondrial 54S ribosomal protein bL31m MRPL36): null, systematic mutation set PMID:20695822
- MRPL51 (mitochondrial 54S ribosomal protein mL43 MRPL51): null, systematic mutation set PMID:20695822
- MRPL7 (mitochondrial 54S ribosomal protein uL5m MRPL7): null, systematic mutation set PMID:20695822
- MRX19 (Mrx19p): null, systematic mutation set PMID:20695822
- MSM1 (methionine--tRNA ligase MSM1): null, systematic mutation set PMID:20695822
- MST1 (threonine--tRNA ligase MST1): null, systematic mutation set PMID:20695822
- MTG1 (putative GTPase MTG1): null, systematic mutation set PMID:20695822
- MTG2 (putative GTPase MTG2): null, systematic mutation set PMID:20695822
- NPL6 (Npl6p): null, systematic mutation set PMID:20695822
- NRP1 (Nrp1p): null, systematic mutation set PMID:20695822
- NUP60 (FG-nucleoporin NUP60): null, systematic mutation set PMID:20695822
- OST4 (olichyl-diphosphooligosaccharide--protein glycotransferase OST4): null, systematic mutation set PMID:20695822
- OXA1 (membrane insertase OXA1): null, systematic mutation set PMID:20695822
- PEP12 (SNAP receptor PEP12): null, systematic mutation set PMID:20695822
- PEP3 (tethering complex subunit PEP3): null, systematic mutation set PMID:20695822
- PEP5 (tethering complex subunit PEP5): null, systematic mutation set PMID:20695822
- PEP7 (phosphatidylinositol-3-phosphate binding protein): null, systematic mutation set PMID:20695822
- PFK2 (6-phosphofructokinase subunit beta): null, systematic mutation set PMID:20695822
- PIM1 (ATP-dependent Lon protease PIM1): null, systematic mutation set PMID:20695822
- PPT2 (holo-): null, systematic mutation set PMID:20695822
- PRP18 (mRNA splicing protein PRP18): null, systematic mutation set PMID:20695822
- PTC1 (type 2C protein phosphatase PTC1): null, systematic mutation set PMID:20695822
- RAM1 (protein farnesyltransferase): null, systematic mutation set PMID:20695822
- RIM101 (alkaline-responsive transcriptional regulator RIM101): null, systematic mutation set PMID:20695822
- RIM13 (Rim13p): null, systematic mutation set PMID:20695822
- RIM8 (Rim8p): null, systematic mutation set PMID:20695822
- RIM9 (Rim9p): null, systematic mutation set PMID:20695822
- ROX3 (Rox3p): null, systematic mutation set PMID:20695822
- RPB4 (DNA-directed RNA polymerase II subunit RPB4): null, systematic mutation set PMID:20695822
- RSC2 (Rsc2p): null, systematic mutation set PMID:20695822
- RSM22 (tRNA methyltransferase RSM22): null, systematic mutation set PMID:20695822
- RSM24 (mitochondrial 37S ribosomal protein mS35 RSM24): null, systematic mutation set PMID:20695822
- RVS161 (amphiphysin-like protein RVS161): null, systematic mutation set PMID:20695822
- SAC6 (fimbrin): null, systematic mutation set PMID:20695822
- SEC66 (Sec63 complex subunit SEC66): null, systematic mutation set PMID:20695822
- SHP1 (protein phosphatase regulator SHP1): null, systematic mutation set PMID:20695822
- SIC1 (cyclin-dependent protein serine/threonine kinase inhibiting protein SIC1): null, systematic mutation set PMID:20695822
- SIN4 (Sin4p): null, systematic mutation set PMID:20695822
- SNF7 (ESCRT-III subunit protein SNF7): null, systematic mutation set PMID:20695822
- SOD1 (superoxide dismutase SOD1): null, classical genetics PMID:20695822; null, systematic mutation set PMID:20695822
- SPC72 (gamma-tubulin complex subunit SPC72): null, systematic mutation set PMID:20695822
- SPO7 (Nem1-Spo7 phosphatase regulatory subunit SPO7): null, systematic mutation set PMID:20695822
- SPS1 (putative serine/threonine protein kinase SPS1): null, systematic mutation set PMID:20695822
- SSQ1 (Hsp70 family ATPase SSQ1): null, systematic mutation set PMID:20695822
- STP22 (ubiquitin-binding ESCRT-I subunit protein STP22): null, systematic mutation set PMID:20695822
- SWC5 (Swc5p): null, systematic mutation set PMID:20695822
- SWF1 (palmitoyltransferase SWF1): null, systematic mutation set PMID:20695822
- SWI3 (Swi3p): null, systematic mutation set PMID:20695822
- TAF14 (TATA-binding protein-associated factor TAF14): null, systematic mutation set PMID:20695822
- TIF3 (Tif3p): null, systematic mutation set PMID:20695822
- TPD3 (protein phosphatase 2A structural subunit TPD3): null, systematic mutation set PMID:20695822
- TSA1 (thioredoxin peroxidase TSA1): null, systematic mutation set PMID:20695822
- UME6 (DNA-binding transcriptional regulator UME6): null, systematic mutation set PMID:20695822
- URE2 (glutathione peroxidase): null, systematic mutation set PMID:20695822
- VAM3 (SNAP receptor VAM3): null, systematic mutation set PMID:20695822
- VAM6 (Vam6p): null, systematic mutation set PMID:20695822
- VAM7 (Vam7p): null, systematic mutation set PMID:20695822
- VMA1 (H(+)-transporting V1 sector ATPase subunit A): null, systematic mutation set PMID:20695822
- VMA13 (H(+)-transporting V1 sector ATPase subunit H): null, systematic mutation set PMID:20695822
- VMA16 (H(+)-transporting V0 sector ATPase subunit c''): null, systematic mutation set PMID:20695822
- VMA2 (H(+)-transporting V1 sector ATPase subunit B): null, systematic mutation set PMID:20695822
- VMA21 (Vma21p): null, systematic mutation set PMID:20695822
- VMA22 (Vma22p): null, systematic mutation set PMID:20695822
- VMA6 (H(+)-transporting V0 sector ATPase subunit d): null, systematic mutation set PMID:20695822
- VMA7 (H(+)-transporting V1 sector ATPase subunit F): null, systematic mutation set PMID:20695822
- VMA8 (H(+)-transporting V1 sector ATPase subunit D): null, systematic mutation set PMID:20695822
- VPH2 (Vph2p): null, systematic mutation set PMID:20695822
- VPS15 (ubiquitin-binding serine/threonine protein kinase VPS15): null, systematic mutation set PMID:20695822
- VPS24 (ESCRT-III subunit protein VPS24): null, systematic mutation set PMID:20695822
- VPS25 (ESCRT-II subunit protein VPS25): null, systematic mutation set PMID:20695822
- VPS3 (CORVET complex subunit VPS3): null, systematic mutation set PMID:20695822
- VPS33 (tethering complex ATP-binding subunit VPS33): null, systematic mutation set PMID:20695822
- VPS4 (AAA family ATPase VPS4): null, systematic mutation set PMID:20695822
- VPS41 (Vps41p): null, systematic mutation set PMID:20695822
- VPS45 (Vps45p): null, systematic mutation set PMID:20695822
- VPS52 (Vps52p): null, systematic mutation set PMID:20695822
- VPS72 (Vps72p): null, systematic mutation set PMID:20695822
- VPS75 (Vps75p): null, systematic mutation set PMID:20695822
- VPS8 (CORVET complex membrane-binding subunit VPS8): null, systematic mutation set PMID:20695822
- YAF9 (YEATS domain-containing protein YAF9): null, systematic mutation set PMID:20695822
- YBL012C: null, systematic mutation set PMID:20695822
- YCL007C: null, systematic mutation set PMID:20695822
- YDR433W: null, systematic mutation set PMID:20695822
- YME1 (i-AAA protease YME1): null, systematic mutation set PMID:20695822
- YML012C-A: null, systematic mutation set PMID:20695822
- YNL171C: null, systematic mutation set PMID:20695822
- YNL198C: null, systematic mutation set PMID:20695822
- YNL296W: null, systematic mutation set PMID:20695822
- YPT7 (Rab family GTPase YPT7): null, systematic mutation set PMID:20695822
